Set: PMC10243915-uxad037 Suppl Supplementary Table S1B-Table s3b.pdf-38-GPBP1 GPBP1
Species: Homo sapiens
Database: Enrichr library Rummagene transcription factors
Study: PMC10243915
Set type: gene sets mined from supplementary tables of open-access papers
Resource: https://rummagene.com/

Genes (39):
RIN3 CPOX POMP GNL1 RTEL1 MCEE ETFA DYNLL2 NDOR1 PPP1R12A MAML3 MROH1 PACSIN2 HNRNPUL2 ZNF205 MEPCE GMIP DOCK2 SLC66A3 RCHY1 SRP9 HOXA1 DCUN1D4 CMIP CETN3
ZSCAN26 CALHM6 JMJD1C KPNA1 DTX3L SLC35A5 NIPSNAP2 WDR1 ZBTB40 P2RX7 DOCK4 TRAT1 TSPYL2 GNAQ
